Organism: Homo sapiens
Source: miEAA, miRPathDB GO Biological process mature

microRNAs (8):
- hsa-miR-126-3p
- hsa-miR-200b-3p
- hsa-miR-200c-3p
- hsa-miR-296-5p
- hsa-miR-342-5p
- hsa-miR-410-3p
- hsa-miR-524-5p
- hsa-miR-9-5p

microRNA set: vascular smooth muscle cell development
